Gene list: TG(15:0/18:0/20:2n6)
Species: Homo sapiens
Database: Harmonizome dataset HMDB Metabolites of Enzymes
Link: http://www.hmdb.ca/metabolites/HMDB43063
Set type: metabolite
Association: protein-metabolite associations by manual literature curation
Measurement: association by literature curation

Genes (34):
APOA1 APOA4 APOA5 APOB APOC3 APOE CD36 CEL CES1 CETP CPT1A CPT1B CPT2 DGAT1 DGAT2 LIPA LIPC LIPE LIPF LIPG LPL MGLL MOGAT1 MOGAT2 MOGAT3
MTTP P4HB PLB1 PNLIP PNLIPRP1 PNLIPRP2 PNPLA3 PNPLA4 SLC27A1
